Disease: glycogen storage disease III
Species: Homo sapiens
Database: Rat Genome Database disease ontology annotations
Description: A glycogen storage disease that is characterized by an accumulation of abnormal glycogen with short outer chains and that has material basis in homozygous or compound heterozygous mutation in the AGL gene, which encodes the glycogen debrancher enzyme, on chromosome 1p21.
Identifier: DOID:2748
Synonyms: amylo-1,6-glucosidase deficiencies; Amylo 1,6 Glucosidase Deficiency; Cori's Disease; Cori Disease; Coris Disease; Debrancher deficiencies
Parent terms: is a autosomal recessive disease; is a glycogen storage disease
Child terms with annotated genes: Glycogen Storage Disease IIIA (1); Glycogen Storage Disease IIIC (1); Glycogen Storage Disease IIIB (1)
Evidence codes: EXP inferred from experiment; IAGP association of genotype and phenotype; IEA electronic annotation; ISS sequence or structural similarity

Genes annotated directly (4):
- AFG3L2 (AFG3 like matrix AAA peptidase subunit 2): IAGP from ClinVar PMID:25741868
- AGL (amylo-alpha-1,6-glucosidase and 4-alpha-glucanotransferase): EXP from CTD PMID:24700805; IAGP from ClinVar; IAGP from OMIM; 50 more | susceptibility, IAGP PMID:16705713
- IGF1 (insulin like growth factor 1): IAGP from ClinVar PMID:12955720
- PURA (purine rich element binding protein A): IAGP from ClinVar PMID:12955720
